Organism: Macaca mulatta
Source: Gene Ontology annotations
Aspect: biological process
Evidence codes: IEA electronic annotation

Genes annotated directly (2):
- KLHL25 (kelch like family member 25): involved in, IEA
- MAMU-DRA (major histocompatibility complex, class II, DR alpha): involved in, IEA

GO term: positive regulation of CD4-positive, CD25-positive, alpha-beta regulatory T cell differentiation
Any process that activates or increases the frequency, rate or extent of differentiation of CD4-positive, CD25-positive, alpha-beta regulatory T cells.
Identifier: GO:0032831
Synonyms: positive regulation of CD4-positive, CD25-positive, alpha-beta regulatory T lymphocyte differentiation; positive regulation of CD4-positive, CD25-positive, alpha-beta regulatory T-cell differentiation; positive regulation of CD4-positive, CD25-positive, alpha-beta regulatory T-lymphocyte differentiation; up regulation of CD4-positive, CD25-positive, alpha-beta regulatory T cell differentiation; up-regulation of CD4-positive, CD25-positive, alpha-beta regulatory T cell differentiation; upregulation of CD4-positive, CD25-positive, alpha-beta regulatory T cell differentiation
Parent terms: is a regulation of CD4-positive, CD25-positive, alpha-beta regulatory T cell differentiation; is a positive regulation of CD4-positive, alpha-beta T cell differentiation; is a positive regulation of regulatory T cell differentiation
Regulates: positively regulates CD4-positive, CD25-positive, alpha-beta regulatory T cell differentiation
